Disease: atelosteogenesis
Species: Xenopus tropicalis
Database: Alliance of Genome Resources disease annotations
Description: An osteochondrodysplasia that is characterized by specific patterns of aplasia/hypoplasia of humeri, femora, spine in newborns.
Identifier: DOID:0050648
Parent terms: is a spinal disease; is a osteochondrodysplasia
Evidence codes: IEA electronic annotation

Associated genes (2):
- flnb (filamin B): implicated via orthology, IEA based on FLNB (Hsa)
- slc26a2 (solute carrier family 26 member 2): implicated via orthology, IEA based on SLC26A2 (Hsa)
